# Intracellular Organelle Lumen (GO:0070013)

Organism: Homo sapiens
Source: Enrichr library GO Cellular Component 2026
Set type: genes annotated to a Gene Ontology cellular component
Resource: http://www.geneontology.org/

Genes (955):
METTL8, ERO1A, SOD3, SUCLG2, ATP5F1E, OLFM4, ACOT9, PSMD11, PMPCB, ILF2, AP4B1, ERP29, ACSM2B, ME2, SUMF2, JAK2, PTGS2, LUM, AMTN, PDIA6, ABAT, ATP5F1B, CSF3, FASTKD3, FASTKD4,
PNPT1, ABHD11, DNAJA3, LIPT1, AMELX, BOLA3, MUC21, NAXE, DEFB103A, IBA57, MUC5AC, COMMD3, BACE1, IDH2, CAMP, PPM1K, LONP1, AGRN, CA5A, VCPIP1, GARS1, TFAM, FGL2, TNFAIP6, ME3,
MAPK1, LACTB2, CLN6, ACSS3, NDUFAB1, PSMD7, TAMM41, BCKDHA, ACSM2A, MZB1, PIN4, EVA1A, AADAT, CDK5RAP1, CKAP4, MUC5B, MUC2, GAS6, CRISPLD2, ACADVL, ALDH4A1, ISCA2, GSR, CFP, COL27A1,
FASTKD5, MIEF1, APOA2, PRL, MRPS15, ADAMTSL1, ACP6, TMT1A, NIPSNAP2, CNN2, ADAMTS5, HOGA1, LRPPRC, CSPG4, ARSB, RARS2, VCP, NDUFA9, GRSF1, ACOT2, GOT2, SDC3, MRPL32, SHH, TIMP1,
WNT5A, BTD, PRKAG3, LIAS, ERP44, NUDT2, P4HA3, CTSB, C4A, COL19A1, IL6, BMP4, UMOD, BCAN, PMPCA, HSP90AB1, TRMT5, THEM4, PRKAA2, ACADL, MATN3, RPS3, PSMC2, CS, MUC3A,
TP53AIP1, MIF, GCSH, HSPA6, ALAD, TXNRD2, CHRDL1, ADAM17, NAXD, NADK2, ACADM, APLP2, RNASEH1, ACSF2, MMAB, BDH1, MGME1, WARS2, MTHFD2, GLDC, RPUSD4, COL23A1, PDE2A, WNT5B, CP,
PAFAH1B2, FPGS, CA5B, ECH1, ALAS2, F2, OXCT1, PRKAB1, COL12A1, AASS, MTRFR, CHGB, MAIP1, RCN1, IL12B, POGLUT2, APOA4, NR3C1, HSPG2, MTG2, ARG2, IARS2, GYG1, CCAR2, GLRX5,
MRM1, NDUFS8, CTSL, SELENOM, OGDH, ZG16, ALB, PRKAG1, DLST, MMP16, IDH3A, NFU1, ADPRS, MMP9, MUC20, DNAJB11, MELTF, MYG1, VCAN, GMFG, HSPH1, PPA2, D2HGDH, OGDHL, GOLM1,
SLC27A2, MTPAP, DEFA3, PSMA5, PGK1, KRT1, HMGCS2, FLAD1, CTSS, P4HB, PSMC3, COL4A1, EMID1, PFKL, TMEM132A, VCL, PDHA2, COL6A3, RDH5, GLYAT, GIP, PABPC5, CYP11A1, SUCLG1, PRKAA1,
RPUSD3, MRPL12, FDX2, JMJD8, HRC, NGRN, MCEE, GSTK1, LIPT2, PDP2, HMGCL, YPEL5, ARSD, GCDH, DHFR2, IMPDH2, MANF, FCN1, RCC1L, SDC2, MTHFS, ITIH2, MEN1, NUDT9, BGN,
ALDH1B1, BLOC1S1, WNT3, FDX1, MARS2, ATG7, NME4, PRIMPOL, STC2, QSOX1, MTG1, LYRM7, OAT, GLS2, GPX8, DLAT, SPON1, CSKMT, ADAMTS13, PDSS1, ACSM6, SERPINA1, ATXN3, P3H1, ALDH1L2,
MRPL58, COL5A1, PDP1, ACSS2, AP4M1, MPST, ALKBH7, SUCLA2, CCN1, ACSM5, MUC4, CRTAP, NCAN, COL4A6, GH1, MUC1, HSD17B10, MRM3, CAB39, PSMD6, PDSS2, SIRT4, PDHA1, NDUFS7, ARSH,
PITRM1, SARS2, PPIB, NME2, EEF1A1, PGS1, ANGEL1, COL14A1, TK2, GPC1, WNT6, FAHD1, TFB1M, DHTKD1, CAND1, NME6, CAPN1, CES1, SIRT5, GPC2, MUC16, SHMT2, IGFBP7, CMC1, SPTAN1,
NEURL4, MT-CO2, GTPBP10, PROS1, COL6A2, TOR3A, ACO2, H6PD, ASAH1, NDUFAF7, ERAL1, COL17A1, HS3ST1, COL2A1, NOA1, FOXRED2, OMD, AMBN, NFS1, TRMT2B, RHBDF2, PTX3, OGG1, OGN, ANGEL2,
PRELP, TXNDC12, ACADSB, FGG, PLAUR, P3H2, FXN, TCN1, NDUFS1, TSPAN14, HSPA5, INS, COL4A3, CYP27A1, MNDA, ATP5PB, PPIL2, AURKAIP1, GSTZ1, LRG1, GSDMD, COL7A1, EOGT, THBS1, PRKCSH,
COQ5, TGFB1, MUC13, SUMF1, CBR4, AK4, MTHFD1L, STAR, ERO1B, ALDH18A1, PDK4, AMPD3, RTN4IP1, PRKAG2, TRAP1, DHX30, DBNL, IDH1, ALDH7A1, ALOX5, RNASEL, SCG2, MMP8, TOP3A, HADH,
COL4A4, ASPNAT, COASY, HSPD1, PSMD14, ATP5F1A, MCAT, CDH2, CDH1, SPP1, COL1A2, VWA1, ALDOC, ALKBH1, GFM2, GLUD1, NEK2, TSPAN15, PDK3, TXN2, INSR, SRP14, PGLYRP1, AGRP, DECR1,
NUDT13, MUCL1, MTERF3, DEFB1, PRSS3, APOL1, FAM20C, FASTK, TFB2M, CTSZ, PDGFD, SHISA5, SDC1, PDHX, AKR1B15, MBTPS1, COL4A2, A1BG, MTERF2, SERPINC1, PDIA3, MSRA, MINPP1, MUC15, MLIP,
PRKAB2, SDHAF4, TRIT1, COL5A3, ACAT1, ETHE1, HBA1, JAK1, BGLAP, ACTR1B, CDK13, EBI3, KNG1, AGL, NSUN3, ELAC2, HTD2, HSP90B1, BCAT2, MUC17, FMOD, PSMA2, PSMD2, NIPSNAP1, POLDIP2,
F5, B2M, DEFB4A, ARL2, MOCS1, IGFBP4, SYNE2, REXO2, POLG, IL27, CSNK2B, PENK, NMNAT3, DLD, NSUN4, MYDGF, ALDH5A1, STS, HARS2, PGM1, DBT, HSPA1A, IMPDH1, GCG, HSPA8,
HYOU1, COL13A1, MTIF2, DDX3X, GSN, COL1A1, SPATA18, ADAMTS7, MECR, APOA5, AP4S1, AFP, EEF2, GLS, SIRT3, BCO2, KCMF1, GFM1, MTTP, METTL17, KPNB1, COL26A1, UQCRFS1, SUOX, PDIA4,
TXNDC16, WNT7B, ACTR2, SDHAF3, COL11A1, MRRF, PYGL, PDE12, MCCC2, C1orf35, LAMC1, TSPAN5, AP4E1, ARL2BP, SERPIND1, CSH1, TXNDC5, SOD2, PAM16, PODXL2, GPC6, NDUFAF8, FGF23, PRORP, AMT,
GPC3, TSPAN33, HYKK, IL23A, FLG2, EXOG, LHB, ETFA, PSMD12, CALR3, PNPLA2, CANT1, ARSL, SERPINH1, FSTL1, APAF1, COL5A2, PRKACA, PDK1, PSMB7, PPBP, CYP2W1, LYZ, PDIA5, COL11A2,
MAPK3, TGOLN2, TOR4A, GRPEL1, SAA1, P4HA1, ERAP1, ABCE1, ARSJ, FMO1, PPIA, DEFA4, SOD1, LTBP1, CANX, DCN, COL21A1, HSPE1, COL28A1, LARS2, CAT, THEM5, COL20A1, SELENOF, PSMB1,
CCT8, LYRM4, PTCD3, CDA, ERBB4, RNASET2, ENAM, HSPA9, GH2, DGLUCY, MGAT4A, COMMD9, HIBADH, MSLN, DNAJC3, MMRN2, CSPG5, MMP11, WFS1, PCCA, GSK3B, CALR, DMGDH, DARS2, CRISP3,
CDKN2A, PNP, QARS1, MCCC1, MMAA, GPX1, UGGT1, ABHD10, FBN1, NUCB1, PLEKHO2, MIA3, ACAD8, LRRK2, SDHB, PGM2, P4HA2, GANAB, ALDOA, LAMB2, MUC19, ECHS1, ARSF, ERLEC1, NDUFB8,
MALSU1, METTL4, PCSK5, FASTKD1, OXCT2, ATP5F1C, ORM1, C3, AGXT2, ARHGAP11B, PRDX3, F7, CCNB1, NT5M, COL8A1, MTRF1, LALBA, TIMM44, PRSS23, CPS1, TOR1A, ACAN, ETFB, PGAM1, FKBP14,
TOR1B, BPIFB2, PPIE, GSTP1, GNS, MDH2, NDUFS2, FSTL3, CES2, ETNPPL, PPTC7, ALDH6A1, SPP2, CLPX, COL18A1, MTERF1, ACLY, PKM, KTN1, TST, HK3, IGFBP3, HPX, AK3, WNT3A,
HIBCH, UGGT2, FOXO3, POGLUT1, FGA, MTERF4, IDH3B, TMLHE, CXCL1, GPI, PDPR, BPNT2, SDC4, GOLGA7, ADHFE1, ARSI, JUP, MUC6, METTL15, ESD, COL16A1, GPT2, OXA1L, FDXR, VGF,
NUBPL, OSCAR, BMP15, LTF, APOA1, ACADS, CCDC134, FDPS, CHIT1, COL3A1, HUWE1, FUCA2, COL8A2, PRG3, FH, KARS1, ALDH2, LIG3, DMP1, YWHAG, SARDH, APEH, MUC12, CLPP, SPARC,
GOLIM4, TRMT61B, NOTUM, NAGS, PCK2, PDGFA, SMDT1, HAGH, MMUT, PYROXD2, PRDX4, MVP, SDHA, RIDA, MTHFD2L, BCKDHB, COL9A1, DYNLT1, PRLR, PCSK9, OTC, MRPS2, DBI, POLRMT, PCCB,
LDHAL6B, COL9A2, TIMP2, NRDC, GUSB, SCGB3A2, ACOT11, ARPC5, COLGALT2, CASQ1, FURIN, MUC7, SUPV3L1, ACSM3, TWNK, COL25A1, TF, PTPN6, ACSS1, MRPS10, LTA4H, TEFM, COL10A1, APOB, COL4A5,
GLB1, PCSK6, GHRL, SERPING1, BIN2, MAPK14, ANO8, AUH, WNT1, F8, OS9, DEFA6, NARF, YARS2, ISCA1, CTSD, HP, XRCC6, CTSH, FOXO3B, POLG2, ATP5F1D, ERAP2, PDGFC, LGALS1,
OSTF1, TRNT1, TYMS, ARMC8, PROC, AHSG, BDNF, HPDL, ECI1, MTRES1, COL15A1, OSGEPL1, CSTB, HSD17B8, COL22A1, ACAA2, ARSK, SERPINI1, NUDT1, MUC3B, UQCC2, C1QBP, YRDC, ISCU, HSP90AA1,
DERA, ACAD10, DAG1, COL6A1, FTMT, TNC, PROZ, ACE2, PSMD3, SLIRP, RBFA, CFD, HMGB1, GPX7, MXRA8, FASTKD2, FARS2, PC, BCKDK, SPARCL1, GGH, DNAJC10, IDH3G, CNPY3, PDHB,
SDHAF1, IL12A, MMP14, PRDX5, MMRN1, DEFA1, F9, APOE, CYFIP1, DEFA5, NGF, MRM2, KERA, CD63, PUS1, F10, PDAP1, IGFBP5, QPCT, LIPC, CDK1, WNT7A, TOR2A, PHYKPL, COL9A3,
ACSM4, COLGALT1, ACTR10, ALAS1, GBF1, COTL1, ETFBKMT, MLYCD, CALML5, MTRF1L, IGFBP1, ADAMTSL4, OXSM, SSBP1, PTCD1, ARSA, FN1, COL24A1, ADAM10, MFGE8, TRMT10C, PRG2, APP, ACSF3, HBB,
WNT4, NDUFS3, PDK2, TRUB2, FOLR3, SDF4, CST3, IVD, LAMB1, CTSC, GADD45GIP1, HSPA1B, PDGFB, RAB33B, CSF1, PUSL1, NIT2, PYCR1, MEPE, GPC4, ACSM1, FTH1, SERPINA10, CGA, DGUOK,
ARSG, CALU, PSMD13, SCG3, GPC5
